Organism: Drosophila melanogaster
Source: Alliance of Genome Resources disease annotations
Evidence codes: IEA electronic annotation

Associated genes (1):
- ZnT63C (Zinc transporter 63C): implicated via orthology, IEA based on SLC30A10 (Hsa)

Disease: hypermanganesemia with dystonia 1
A hypermanganesemia with dystonia that is characterized by increased serum manganese, motor neurodegeneration with extrapyramidal features, polycythemia, and hepatic dysfunction and has material basis in homozygous mutation in the SLC30A10 gene on chromosome 1q41.
Identifier: DOID:0080536
Synonyms: dystonia-parkinsonism, hypermanganesemia, polycythemia, and chronic liver disease; Hepatic Cirrhosis, Dystonia, Polycythaemia, and Hypermanganesaemia; Hepatic Cirrhosis, Dystonia, Polycythemia, and Hypermanganesemia; HMDPC; HMNDYT1; Hypermanganesemia with Dystonia, Polycythemia and Cirrhosis
Parent terms: is a hypermanganesemia with dystonia; is a liver cirrhosis; is a polycythemia
